Gene set: ZNF252P-AS1
Species: Homo sapiens
Database: Enrichr library lncHUB lncRNA Co-Expression
Set type: genes whose expression correlates most with the named gene across public RNA-seq samples
Resource: https://amp.pharm.mssm.edu/lnchub/

Genes (100):
- DOK5 (docking protein 5)
- ZNF251 (zinc finger protein 251)
- ZNF707 (zinc finger protein 707)
- C20orf96 (chromosome 20 open reading frame 96)
- ZNF579 (zinc finger protein 579)
- PYCR3 (pyrroline-5-carboxylate reductase 3)
- C8orf33 (chromosome 8 open reading frame 33)
- MTA1 (metastasis associated 1)
- C8orf82 (chromosome 8 open reading frame 82)
- SHARPIN (SHANK associated RH domain interactor)
- WDR5B (WD repeat domain 5B)
- ZNF517 (zinc finger protein 517)
- TATDN1 (TatD DNase domain containing 1)
- CPSF1 (cleavage and polyadenylation specific factor 1)
- SOX12 (SRY-box transcription factor 12)
- EMX2 (empty spiracles homeobox 2)
- AGBL5 (AGBL carboxypeptidase 5)
- PARS2 (prolyl-tRNA synthetase 2, mitochondrial)
- MAF1 (MAF1 negative regulator of RNA polymerase III)
- THEM6 (thioesterase superfamily member 6)
- NR2F6 (nuclear receptor subfamily 2 group F member 6)
- ZFP41 (ZFP41 zinc finger protein)
- ZNF623 (zinc finger protein 623)
- SYNE4 (spectrin repeat containing nuclear envelope family member 4)
- SLC33A2 (solute carrier family 33 member 2)
- ZMYM3 (zinc finger MYM-type containing 3)
- HOXD4 (homeobox D4)
- KLHL14 (kelch like family member 14)
- DUSP28 (dual specificity phosphatase 28)
- TEX22 (testis expressed 22)
- VPS28 (VPS28 subunit of ESCRT-I)
- RPL30 (ribosomal protein L30)
- DXO (decapping exoribonuclease)
- TSNARE1 (t-SNARE domain containing 1)
- HOXD3 (homeobox D3)
- KHDC4 (KH domain containing 4, pre-mRNA splicing factor)
- LYPD1 (LY6/PLAUR domain containing 1)
- MEIS1 (Meis homeobox 1)
- LRRC24 (leucine rich repeat containing 24)
- ZNF503 (zinc finger protein 503)
- ZNF837 (zinc finger protein 837)
- LRRC14 (leucine rich repeat containing 14)
- CHRAC1 (chromatin accessibility complex subunit 1)
- LZTS3 (leucine zipper tumor suppressor family member 3)
- TIGD5 (tigger transposable element derived 5)
- ZNF414 (zinc finger protein 414)
- H2AC25 (H2A clustered histone 25)
- EHMT2 (euchromatic histone lysine methyltransferase 2)
- ZC3H3 (zinc finger CCCH-type containing 3)
- CYC1 (cytochrome c1)
- LPAR3 (lysophosphatidic acid receptor 3)
- ZFTRAF1 (zinc finger TRAF-type and ring finger containing 1)
- WDR97 (WD repeat domain 97)
- ZBTB10 (zinc finger and BTB domain containing 10)
- GPR39 (G protein-coupled receptor 39)
- PPP1R16A (protein phosphatase 1 regulatory subunit 16A)
- ARIH2OS (ARIH2 opposite strand lncRNA)
- RPS10 (ribosomal protein S10)
- RPL29 (ribosomal protein L29)
- SLC29A2 (solute carrier family 29 member 2)
- ZNF7 (zinc finger protein 7)
- KCNK15 (potassium two pore domain channel subfamily K member 15)
- ZNF16 (zinc finger protein 16)
- IP6K2 (inositol hexakisphosphate kinase 2)
- SAMD10 (sterile alpha motif domain containing 10)
- MROH1 (maestro heat like repeat family member 1)
- GPAA1 (glycosylphosphatidylinositol anchor attachment 1)
- ARHGAP39 (Rho GTPase activating protein 39)
- STK36 (serine/threonine kinase 36)
- GRINA (glutamate ionotropic receptor NMDA type subunit associated protein 1)
- HSF1 (heat shock transcription factor 1)
- CTU1 (cytosolic thiouridylase subunit 1)
- TMEM238 (transmembrane protein 238)
- E2F5 (E2F transcription factor 5)
- RBM38 (RNA binding motif protein 38)
- NRBP2 (nuclear receptor binding protein 2)
- ZNF572 (zinc finger protein 572)
- PCED1A (PC-esterase domain containing 1A)
- RHPN1 (rhophilin Rho GTPase binding protein 1)
- GLI4 (GLI family zinc finger 4)
- METTL3 (methyltransferase 3, N6-adenosine-methyltransferase complex catalytic subunit)
- ZNF250 (zinc finger protein 250)
- PUF60 (poly(U) binding splicing factor 60)
- KIFC2 (kinesin family member C2)
- BCAM (basal cell adhesion molecule (Lutheran blood group))
- ZNF696 (zinc finger protein 696)
- ZNF467 (zinc finger protein 467)
- TMEM179B (transmembrane protein 179B)
- CLDN3 (claudin 3)
- SCRIB (scribble planar cell polarity protein)
- WT1 (WT1 transcription factor)
- MUC16 (mucin 16, cell surface associated)
- ZNF580 (zinc finger protein 580)
- REPIN1 (replication initiator 1)
- FBXO21 (F-box protein 21)
- GOLGA6L9 (golgin A6 family like 9)
- MAPK15 (mitogen-activated protein kinase 15)
- PRR7 (proline rich 7, synaptic)
- NECAB3 (N-terminal EF-hand calcium binding protein 3)
- TMEM223 (transmembrane protein 223)
